Organism: Mus musculus
Source: Mouse Genome Informatics, Mammalian Phenotype annotations of single-gene genotypes

Genes whose perturbation gives this phenotype (27):
- Tulp1 (TUB like protein 1): Tulp1<tvrm124>/Tulp1<tvrm124> PMID:22183357
- Asic3 (acid-sensing ion channel 3): Asic3<tm1Pho>/Asic3<tm1Pho> PMID:19117938
- Bbs10 (Bardet-Biedl syndrome 10): Bbs10<tm1.2Vmar>/Bbs10<tm1.2Vmar> PMID:26273430
- Prom1 (prominin 1): Prom1<tm1Pec>/Prom1<tm1Pec> PMID:19228982; Prom1<tm1.1(DTA)Toko>/Prom1<tm1.1(DTA)Toko> PMID:25414197
- Reep6 (receptor accessory protein 6): Reep6<em2Ruch>/Reep6<em2Ruch> PMID:28475715; Reep6<em1Ruch>/Reep6<em1Ruch> PMID:27889058
- Nmnat1 (nicotinamide nucleotide adenylyltransferase 1): Nmnat1<imh>/Nmnat1<imh> PMID:27207593; Nmnat1<tm1Ruch>/Nmnat1<tm1d(EUCOMM)Wtsi> PMID:29674119
- Nphp1 (nephronophthisis 1 (juvenile) homolog (human)): Nphp1<em1Lisu>/Nphp1<em1Lisu> PMID:34415307
- Abca4 (ATP-binding cassette, sub-family A member 4): Abca4<tm1Ght>/Abca4<tm1Ght> PMID:18515570
- Ndp (Norrie disease (pseudoglioma) (human)): Ndp<tm1Wbrg>/Y PMID:8789439
- Clcn3 (chloride channel, voltage-sensitive 3): Clcn3<tm1Tjj>/Clcn3<tm1Tjj> PMID:11182090
- Fscn2 (fascin actin-bundling protein 2): Fscn2<em1Fhan>/Fscn2<em1Fhan> PMID:30082328
- Sdccag8 (serologically defined colon cancer antigen 8): Sdccag8<Gt(OST40418)Lex>/Sdccag8<Gt(OST40418)Lex> PMID:24722439
- Pcare (photoreceptor cilium actin regulator): Pcare<tm1Kpal>/Pcare<tm1Kpal> PMID:25616964
- Tub (TUB bipartite transcription factor): Tub<tub>/Tub<tub> PMID:7612867
- Mertk (MER proto-oncogene tyrosine kinase): Mertk<tm1Gkm>/Mertk<tm1Gkm> PMID:12556419
- Rpe65 (retinal pigment epithelium 65): Rpe65<tm1Tmr>/Rpe65<tm1Tmr> PMID:17933883; Rpe65<tm1Lrcb>/Rpe65<tm1Lrcb> PMID:17933883
- Cnga3 (cyclic nucleotide gated channel alpha 3): Cnga3<cpfl5>/Cnga3<cpfl5> PMID:22509403
- Crb1 (crumbs family member 1, photoreceptor morphogenesis associated): Crb1<rd8>/Crb1<rd8> PMID:12915475
- Slc4a7 (solute carrier family 4, sodium bicarbonate cotransporter, member 7): Slc4a7<tm1Krtz>/Slc4a7<tm1Krtz> PMID:12808454
- Fam151b (family with sequence similarity 151, member B): Fam151b<tm1b(EUCOMM)Hmgu>/Fam151b<tm1b(EUCOMM)Hmgu> PMID:31949211
- Bbs7 (Bardet-Biedl syndrome 7): Bbs7<tm1Vcs>/Bbs7<tm1Vcs> PMID:23572516
- Cnga1 (cyclic nucleotide gated channel alpha 1): Cnga1<m1Mhda>/Cnga1<m1Mhda> PMID:36115851
- Cep290 (centrosomal protein 290): Cep290<rd16>/Cep290<rd16> PMID:16632484; Cep290<rd16>/Cep290<rd16> PMID:21245082; Cep290<Gt(CC0582)Wtsi>/Cep290<Gt(CC0582)Wtsi> PMID:24946806
- Lztfl1 (leucine zipper transcription factor-like 1): Lztfl1<tm1.3Zpl>/Lztfl1<tm1.3Zpl> PMID:30423168
- Bbs12 (Bardet-Biedl syndrome 12): Bbs12<tm1.1Vmar>/Bbs12<tm1.1Vmar> PMID:22958920
- Ldlr (low density lipoprotein receptor): Ldlr<tm1Her>/Ldlr<tm1Her> PMID:18172117
- Pde6g (phosphodiesterase 6G, cGMP-specific, rod, gamma): Pde6g<tm1Goff>/Pde6g<tm1Goff> PMID:8638127

Phenotype: photoreceptor outer segment degeneration
retrogressive pathologic change in the photoreceptor region that is rich in the visual pigment rhodopsin
Identifier: MP:0008584
Parent terms: is a abnormal photoreceptor outer segment morphology
